# KMT2D

Organism: Homo sapiens
Source: miEAA, TransmiR Transcription factors precursor

microRNAs (628):
hsa-let-7a-2, hsa-let-7g, hsa-let-7i, hsa-mir-100, hsa-mir-101-2, hsa-mir-10392, hsa-mir-10393, hsa-mir-10394, hsa-mir-10395, hsa-mir-10396a, hsa-mir-10397, hsa-mir-10398, hsa-mir-103a-1, hsa-mir-103a-2, hsa-mir-10526, hsa-mir-107, hsa-mir-1178, hsa-mir-1179, hsa-mir-1180, hsa-mir-1183, hsa-mir-1184-1, hsa-mir-1200, hsa-mir-12119, hsa-mir-12122, hsa-mir-12127,
hsa-mir-12136, hsa-mir-1224, hsa-mir-1226, hsa-mir-1227, hsa-mir-1229, hsa-mir-1231, hsa-mir-1234, hsa-mir-1236, hsa-mir-1244-1, hsa-mir-1248, hsa-mir-1249, hsa-mir-1253, hsa-mir-1255b-2, hsa-mir-125b-1, hsa-mir-1271, hsa-mir-1276, hsa-mir-1278, hsa-mir-128-1, hsa-mir-1281, hsa-mir-1284, hsa-mir-1285-1, hsa-mir-1288, hsa-mir-1289-1, hsa-mir-1290, hsa-mir-1291,
hsa-mir-1292, hsa-mir-1294, hsa-mir-1301, hsa-mir-1302-10, hsa-mir-1302-11, hsa-mir-1302-2, hsa-mir-1302-3, hsa-mir-1302-9, hsa-mir-1303, hsa-mir-1304, hsa-mir-1306, hsa-mir-1307, hsa-mir-132, hsa-mir-1322, hsa-mir-1343, hsa-mir-135b, hsa-mir-137, hsa-mir-138-1, hsa-mir-139, hsa-mir-140, hsa-mir-141, hsa-mir-142, hsa-mir-146a, hsa-mir-146b, hsa-mir-1470,
hsa-mir-148b, hsa-mir-149, hsa-mir-151a, hsa-mir-153-1, hsa-mir-1538, hsa-mir-1539, hsa-mir-15a, hsa-mir-15b, hsa-mir-16-1, hsa-mir-16-2, hsa-mir-17, hsa-mir-1825, hsa-mir-1843, hsa-mir-185, hsa-mir-186, hsa-mir-18a, hsa-mir-1909, hsa-mir-191, hsa-mir-1913, hsa-mir-1914, hsa-mir-1915, hsa-mir-193a, hsa-mir-1976, hsa-mir-19a, hsa-mir-19b-1,
hsa-mir-200c, hsa-mir-20a, hsa-mir-21, hsa-mir-210, hsa-mir-2110, hsa-mir-212, hsa-mir-219a-1, hsa-mir-22, hsa-mir-2277, hsa-mir-2278, hsa-mir-23b, hsa-mir-24-1, hsa-mir-2467, hsa-mir-2682, hsa-mir-26a-2, hsa-mir-26b, hsa-mir-27b, hsa-mir-28, hsa-mir-2861, hsa-mir-2909, hsa-mir-301a, hsa-mir-3064, hsa-mir-30c-1, hsa-mir-30e, hsa-mir-3115,
hsa-mir-3121, hsa-mir-3122, hsa-mir-3124, hsa-mir-3128, hsa-mir-3130-2, hsa-mir-3132, hsa-mir-3133, hsa-mir-3134, hsa-mir-3135a, hsa-mir-3136, hsa-mir-3137, hsa-mir-3138, hsa-mir-3139, hsa-mir-3140, hsa-mir-3142, hsa-mir-3143, hsa-mir-3146, hsa-mir-3150a, hsa-mir-3150b, hsa-mir-3153, hsa-mir-3157, hsa-mir-3158-1, hsa-mir-3160-1, hsa-mir-3162, hsa-mir-3163,
hsa-mir-3165, hsa-mir-3173, hsa-mir-3175, hsa-mir-3176, hsa-mir-3177, hsa-mir-3178, hsa-mir-3180-1, hsa-mir-3180-2, hsa-mir-3180-3, hsa-mir-3181, hsa-mir-3183, hsa-mir-3184, hsa-mir-3186, hsa-mir-3190, hsa-mir-3191, hsa-mir-3192, hsa-mir-3198-2, hsa-mir-3199-2, hsa-mir-32, hsa-mir-320a, hsa-mir-320b-2, hsa-mir-320e, hsa-mir-330, hsa-mir-339, hsa-mir-33a,
hsa-mir-33b, hsa-mir-342, hsa-mir-3605, hsa-mir-3609, hsa-mir-3610, hsa-mir-3611, hsa-mir-3613, hsa-mir-3615, hsa-mir-3618, hsa-mir-3620, hsa-mir-3648-2, hsa-mir-3649, hsa-mir-3651, hsa-mir-3652, hsa-mir-3654, hsa-mir-3655, hsa-mir-3657, hsa-mir-3658, hsa-mir-3661, hsa-mir-3662, hsa-mir-3665, hsa-mir-3667, hsa-mir-3677, hsa-mir-3678, hsa-mir-3680-1,
hsa-mir-3680-2, hsa-mir-3684, hsa-mir-3691, hsa-mir-3692, hsa-mir-378d-2, hsa-mir-378e, hsa-mir-3909, hsa-mir-3912, hsa-mir-3913-1, hsa-mir-3917, hsa-mir-3922, hsa-mir-3926-1, hsa-mir-3928, hsa-mir-3939, hsa-mir-3940, hsa-mir-3941, hsa-mir-3942, hsa-mir-3944, hsa-mir-3960, hsa-mir-423, hsa-mir-425, hsa-mir-4256, hsa-mir-4258, hsa-mir-4263, hsa-mir-4285,
hsa-mir-4295, hsa-mir-4298, hsa-mir-4301, hsa-mir-4315-1, hsa-mir-4315-2, hsa-mir-4326, hsa-mir-4422, hsa-mir-4425, hsa-mir-4434, hsa-mir-4435-1, hsa-mir-4435-2, hsa-mir-4438, hsa-mir-4440, hsa-mir-4441, hsa-mir-4442, hsa-mir-4444-1, hsa-mir-4448, hsa-mir-4449, hsa-mir-4453, hsa-mir-4467, hsa-mir-4470, hsa-mir-4479, hsa-mir-4480, hsa-mir-4482, hsa-mir-4485,
hsa-mir-4487, hsa-mir-4489, hsa-mir-4496, hsa-mir-4498, hsa-mir-449a, hsa-mir-449b, hsa-mir-449c, hsa-mir-4500, hsa-mir-4504, hsa-mir-4506, hsa-mir-4511, hsa-mir-4512, hsa-mir-4514, hsa-mir-4515, hsa-mir-4516, hsa-mir-4517, hsa-mir-4519, hsa-mir-4520-2, hsa-mir-4522, hsa-mir-4523, hsa-mir-4525, hsa-mir-4530, hsa-mir-4534, hsa-mir-454, hsa-mir-4638,
hsa-mir-4639, hsa-mir-4641, hsa-mir-4642, hsa-mir-4644, hsa-mir-4646, hsa-mir-4647, hsa-mir-4651, hsa-mir-4653, hsa-mir-4655, hsa-mir-4657, hsa-mir-4658, hsa-mir-4659a, hsa-mir-4660, hsa-mir-4665, hsa-mir-4666a, hsa-mir-4667, hsa-mir-4668, hsa-mir-4673, hsa-mir-4674, hsa-mir-4676, hsa-mir-4677, hsa-mir-4680, hsa-mir-4681, hsa-mir-4685, hsa-mir-4688,
hsa-mir-4690, hsa-mir-4691, hsa-mir-4695, hsa-mir-4700, hsa-mir-4706, hsa-mir-4707, hsa-mir-4709, hsa-mir-4716, hsa-mir-4720, hsa-mir-4721, hsa-mir-4723, hsa-mir-4726, hsa-mir-4727, hsa-mir-4728, hsa-mir-4730, hsa-mir-4734, hsa-mir-4736, hsa-mir-4738, hsa-mir-4741, hsa-mir-4742, hsa-mir-4744, hsa-mir-4745, hsa-mir-4748, hsa-mir-4749, hsa-mir-4750,
hsa-mir-4751, hsa-mir-4753, hsa-mir-4754, hsa-mir-4755, hsa-mir-4757, hsa-mir-4761, hsa-mir-4762, hsa-mir-4765, hsa-mir-4766, hsa-mir-4771-2, hsa-mir-4777, hsa-mir-4779, hsa-mir-4781, hsa-mir-4782, hsa-mir-4784, hsa-mir-4786, hsa-mir-4795, hsa-mir-4796, hsa-mir-4797, hsa-mir-4800, hsa-mir-4802, hsa-mir-4804, hsa-mir-484, hsa-mir-486-1, hsa-mir-492,
hsa-mir-4999, hsa-mir-5001, hsa-mir-5004, hsa-mir-5006, hsa-mir-5009, hsa-mir-5047, hsa-mir-5087, hsa-mir-5088, hsa-mir-5090, hsa-mir-5091, hsa-mir-5094, hsa-mir-5187, hsa-mir-5188, hsa-mir-5193, hsa-mir-5195, hsa-mir-544b, hsa-mir-548al, hsa-mir-548ar, hsa-mir-548as, hsa-mir-548aw, hsa-mir-548bb, hsa-mir-548c, hsa-mir-548d-1, hsa-mir-548e, hsa-mir-548h-2,
hsa-mir-548j, hsa-mir-548l, hsa-mir-548n, hsa-mir-548o-2, hsa-mir-548t, hsa-mir-548u, hsa-mir-550a-1, hsa-mir-553, hsa-mir-555, hsa-mir-5571, hsa-mir-558, hsa-mir-5581, hsa-mir-5582, hsa-mir-5585, hsa-mir-5587, hsa-mir-562, hsa-mir-564, hsa-mir-568, hsa-mir-5682, hsa-mir-5690, hsa-mir-5692c-2, hsa-mir-5695, hsa-mir-5697, hsa-mir-5703, hsa-mir-5704,
hsa-mir-5706, hsa-mir-571, hsa-mir-576, hsa-mir-5787, hsa-mir-579, hsa-mir-580, hsa-mir-581, hsa-mir-586, hsa-mir-589, hsa-mir-590, hsa-mir-593, hsa-mir-597, hsa-mir-598, hsa-mir-601, hsa-mir-6070, hsa-mir-6075, hsa-mir-6079, hsa-mir-6080, hsa-mir-6081, hsa-mir-6090, hsa-mir-611, hsa-mir-612, hsa-mir-6125, hsa-mir-613, hsa-mir-6133,
hsa-mir-616, hsa-mir-619, hsa-mir-621, hsa-mir-624, hsa-mir-625, hsa-mir-627, hsa-mir-628, hsa-mir-632, hsa-mir-635, hsa-mir-636, hsa-mir-637, hsa-mir-638, hsa-mir-639, hsa-mir-640, hsa-mir-641, hsa-mir-642a, hsa-mir-643, hsa-mir-644a, hsa-mir-647, hsa-mir-648, hsa-mir-650, hsa-mir-6501, hsa-mir-6505, hsa-mir-6506, hsa-mir-6509,
hsa-mir-6511a-1, hsa-mir-6513, hsa-mir-6514, hsa-mir-6515, hsa-mir-6516, hsa-mir-6529, hsa-mir-658, hsa-mir-659, hsa-mir-661, hsa-mir-663a, hsa-mir-671, hsa-mir-6717, hsa-mir-6719, hsa-mir-6726, hsa-mir-6727, hsa-mir-6728, hsa-mir-6729, hsa-mir-6731, hsa-mir-6732, hsa-mir-6733, hsa-mir-6734, hsa-mir-6735, hsa-mir-6736, hsa-mir-6737, hsa-mir-6738,
hsa-mir-6739, hsa-mir-6741, hsa-mir-6742, hsa-mir-6743, hsa-mir-6746, hsa-mir-6747, hsa-mir-6748, hsa-mir-6749, hsa-mir-6750, hsa-mir-6751, hsa-mir-6752, hsa-mir-6753, hsa-mir-6754, hsa-mir-6758, hsa-mir-6759, hsa-mir-6763, hsa-mir-6764, hsa-mir-6766, hsa-mir-6767, hsa-mir-6768, hsa-mir-6769a, hsa-mir-6770-1, hsa-mir-6770-3, hsa-mir-6774, hsa-mir-6775,
hsa-mir-6776, hsa-mir-6777, hsa-mir-6780a, hsa-mir-6780b, hsa-mir-6781, hsa-mir-6782, hsa-mir-6783, hsa-mir-6784, hsa-mir-6785, hsa-mir-6786, hsa-mir-6789, hsa-mir-6790, hsa-mir-6791, hsa-mir-6793, hsa-mir-6796, hsa-mir-6797, hsa-mir-6798, hsa-mir-6799, hsa-mir-6800, hsa-mir-6801, hsa-mir-6802, hsa-mir-6803, hsa-mir-6804, hsa-mir-6806, hsa-mir-6807,
hsa-mir-6810, hsa-mir-6812, hsa-mir-6813, hsa-mir-6816, hsa-mir-6817, hsa-mir-6818, hsa-mir-6819, hsa-mir-6820, hsa-mir-6821, hsa-mir-6823, hsa-mir-6824, hsa-mir-6825, hsa-mir-6826, hsa-mir-6831, hsa-mir-6832, hsa-mir-6834, hsa-mir-6835, hsa-mir-6836, hsa-mir-6837, hsa-mir-6838, hsa-mir-6839, hsa-mir-6840, hsa-mir-6842, hsa-mir-6844, hsa-mir-6847,
hsa-mir-6848, hsa-mir-6849, hsa-mir-6850, hsa-mir-6851, hsa-mir-6852, hsa-mir-6853, hsa-mir-6854, hsa-mir-6855, hsa-mir-6856, hsa-mir-6857, hsa-mir-6859-1, hsa-mir-6861, hsa-mir-6862-1, hsa-mir-6862-2, hsa-mir-6863, hsa-mir-6864, hsa-mir-6865, hsa-mir-6866, hsa-mir-6867, hsa-mir-6868, hsa-mir-6869, hsa-mir-6873, hsa-mir-6874, hsa-mir-6877, hsa-mir-6878,
hsa-mir-6879, hsa-mir-6882, hsa-mir-6883, hsa-mir-6884, hsa-mir-6885, hsa-mir-6886, hsa-mir-6889, hsa-mir-6890, hsa-mir-6893, hsa-mir-6894, hsa-mir-6895, hsa-mir-7-1, hsa-mir-7-3, hsa-mir-7106, hsa-mir-7108, hsa-mir-7109, hsa-mir-7111, hsa-mir-7112, hsa-mir-7113, hsa-mir-7150, hsa-mir-7161, hsa-mir-744, hsa-mir-761, hsa-mir-762, hsa-mir-7705,
hsa-mir-7847, hsa-mir-7850, hsa-mir-7851, hsa-mir-7856, hsa-mir-7974, hsa-mir-7976, hsa-mir-8055, hsa-mir-8064, hsa-mir-8072, hsa-mir-8075, hsa-mir-8077, hsa-mir-8078, hsa-mir-8085, hsa-mir-8086, hsa-mir-8089, hsa-mir-877, hsa-mir-885, hsa-mir-9-2, hsa-mir-9-3, hsa-mir-922, hsa-mir-92a-1, hsa-mir-933, hsa-mir-937, hsa-mir-939, hsa-mir-940,
hsa-mir-942, hsa-mir-943, hsa-mir-95
